Gene set: TOV21G OVARY
Species: Homo sapiens
Database: Enrichr library Cancer Cell Line Encyclopedia
Set type: genes highly expressed in a cancer cell line relative to other lines
Resource: https://portals.broadinstitute.org/ccle/home

Genes (117):
ACADL, ADAM21, ADAMTS9, ADAP2, ADH6, AKAP5, ASTN2, ATP11A, ATP8B3, B3GALT5-AS1, BARX1, BEAN1, BEGAIN, BFSP1, BICC1, CASTOR1, CCHCR1, CCM2L, CILP2, CLEC4E, COMP, CYP2C9, CYS1, CYYR1, DEFB1,
DISP1, DNAH5, DRC10, DRC12, EFHB, ELOVL3, EN2, FAM66C, FGB, FIBCD1, FKBP1B, GPR162, GTF2E1, GUCA1C, HLA-DMB, HNF1B, HOGA1, HOXA6, HOXA7, IAPP, IGFN1, INSL4, IQUB, KCNIP1, KRT222,
LAMA1, LAMA3, LANCL1, LINC00488, LOC100132735, LOC100302650, LOC100422737, LOC100505555, LOC100505592, LOC100505601, LOC100506371, LOC100506421, LOC100506480, LOC100506498, LOC100653010, M1AP, MAL, MICU1, MSR1, NALF1, NPNT, NXNL2, OGDHL, OLIG3, OSR1,
PAX2, PAX8, PCDH20, PCK1, PDE1A, PDK4, PDZK1IP1, PGM5, PHYHD1, PICSAR, POU3F2, POU3F3, PPM1J, PREX2, PROK2, RASL11B, RBFOX3, RELN, RHOB, RND2, RSPH14, RYR3, SBSPON, SCIN, SCN4B,
SGIP1, SLC17A3, SLCO1A2, SMTNL2, SPINK13, SPNS2, SYCE1L, TLE6, TLX3, TNF, TNNI3, TRIM45, WDR91, XKR4, ZCWPW2, ZFP2, ZHX3
